# perichondrium

Organism: Danio rerio
Source: FishEnrichr library Phenotype GeneRIF Predicted zscore
Set type: genes predicted for the term from their co-expression with genes already linked to it

Genes (95):
- ackr3b (atypical chemokine receptor 3b)
- actn3a (actinin alpha 3a)
- adgra2 (adhesion G protein-coupled receptor A2)
- arxa (aristaless related homeobox a)
- boc (BOC cell adhesion associated, oncogene regulated)
- cdh2 (cadherin 2, type 1, N-cadherin (neuronal))
- cdon (cell adhesion associated, oncogene regulated)
- chrnd (cholinergic receptor nicotinic delta subunit)
- col11a2 (collagen, type XI, alpha 2)
- col12a1b (collagen, type XII, alpha 1b)
- col18a1a (collagen type XVIII alpha 1 chain a)
- col1a1b (collagen, type I, alpha 1b)
- col2a1a (collagen, type II, alpha 1a)
- col4a5 (collagen type IV alpha 5 chain)
- col4a6 (collagen, type IV, alpha 6)
- col9a1b (collagen, type IX, alpha 1b)
- dag1 (dystroglycan 1)
- dld (deltaD)
- dmd (dystrophin)
- efemp2a (EGF-like fibulin extracellular matrix protein 2a)
- egf (epidermal growth factor)
- epha4a (eph receptor A4a)
- ephb4a (eph receptor B4a)
- ephb4b (eph receptor B4b)
- fbn3 (fibrillin 3)
- fgfr2 (fibroblast growth factor receptor 2)
- flncb (filamin C, gamma b (actin binding protein 280))
- flot2a (flotillin 2a)
- fras1 (Fraser extracellular matrix complex subunit 1)
- frem1b (Fras1 related extracellular matrix 1b)
- frem3 (Fras1 related extracellular matrix 3)
- fzd2 (frizzled class receptor 2)
- gatm (glycine amidinotransferase (L-arginine:glycine amidinotransferase))
- gja2 (gap junction protein, alpha 2)
- gli1 (GLI family zinc finger 1)
- gli2a (GLI family zinc finger 2a)
- gli2b (GLI family zinc finger 2b)
- greb1 (growth regulating estrogen receptor binding 1)
- gsk3ba (glycogen synthase kinase 3 beta, genome duplicate a)
- hapln1a (hyaluronan and proteoglycan link protein 1a)
- hmcn2 (hemicentin 2)
- hoxb1a (homeobox B1a)
- hoxb4a (homeobox B4a)
- hoxd4a (homeobox D4a)
- igf2bp1 (insulin like growth factor 2 mRNA binding protein 1)
- isl2a (ISL LIM homeobox 2a)
- itga8 (integrin subunit alpha 8)
- itgb1a (integrin subunit beta 1a)
- kat6a (lysine acetyltransferase 6A)
- lama1 (laminin subunit alpha 1)
- lama5 (laminin subunit alpha 5)
- lamb1a (laminin subunit beta 1a)
- lfng (LFNG O-fucosylpeptide 3-beta-N-acetylglucosaminyltransferase)
- loxl3b (lysyl oxidase like 3b)
- lrp5 (low density lipoprotein receptor-related protein 5)
- macf1a (microtubule actin crosslinking factor 1a)
- mef2ca (myocyte enhancer factor 2ca)
- meis1b (Meis homeobox 1 b)
- meis3 (myeloid ecotropic viral integration site 3)
- mmp15b (matrix metallopeptidase 15b)
- myh10 (myosin, heavy chain 10, non-muscle)
- myhz2 (myosin, heavy polypeptide 2, fast muscle specific)
- mylpfa (myosin light chain, phosphorylatable, fast skeletal muscle a)
- myo18aa (myosin XVIIIAa)
- myo18ab (myosin XVIIIA b)
- ngs (notochord granular surface)
- nos1 (nitric oxide synthase 1 (neuronal))
- notch3 (notch receptor 3)
- nr2f1a (nuclear receptor subfamily 2, group F, member 1a)
- nrarpb (NOTCH regulated ankyrin repeat protein b)
- ntn2 (netrin 2)
- pax3b (paired box 3b)
- pdgfra (platelet-derived growth factor receptor, alpha polypeptide)
- plod1a (procollagen-lysine, 2-oxoglutarate 5-dioxygenase 1a)
- prtgb (protogenin homolog b (Gallus gallus))
- ptch1 (patched 1)
- ptch2 (patched 2)
- rapsn (receptor-associated protein of the synapse, 43kD)
- scube3 (signal peptide, CUB domain, EGF-like 3)
- sfrp2 (secreted frizzled-related protein 2)
- slit3 (slit homolog 3 (Drosophila))
- smyd1b (SET and MYND domain containing 1b)
- smyhc1 (slow myosin heavy chain 1)
- sox5 (SRY-box transcription factor 5)
- sox9a (SRY-box transcription factor 9a)
- sparc (secreted protein, acidic, cysteine-rich (osteonectin))
- sptan1 (spectrin alpha, non-erythrocytic 1)
- tnnt2c (troponin T2c, cardiac)
- tnnt3a (troponin T type 3a (skeletal, fast))
- top2b (DNA topoisomerase II beta)
- vclb (vinculin b)
- wnt5b (wingless-type MMTV integration site family, member 5b)
- wwtr1 (WW domain containing transcription regulator 1)
- zbtb16a (zinc finger and BTB domain containing 16a)
- znf503 (zinc finger protein 503)
